# regulation of cholesterol transport (GO:0032374)

Organism: Drosophila melanogaster
Source: FlyEnrichr library GO Biological Process GeneRIF
Set type: genes linked to the term through PubMed papers that mention both

Genes (15):
crq, DAT, Delta, hh, Hr96, kni, lqf, Marf, N, Npc1a, pes, Ser, Snmp1, Start1, vvl
